microRNA set: Circ-U2AF1
Species: Homo sapiens
Database: miEAA, NPInter mature

microRNAs (1):
- hsa-miR-7-5p
